Organism: Danio rerio
Source: Gene Ontology annotations
Aspect: biological process
Evidence codes: ISS sequence or structural similarity

Genes annotated directly (1):
- mesd (mesoderm development LRP chaperone): involved in, ISS

GO term: positive regulation of skeletal muscle acetylcholine-gated channel clustering
Any process that activates or increases the frequency, rate or extent of skeletal muscle acetylcholine-gated channel clustering.
Identifier: GO:1904395
Synonyms: positive regulation of skeletal muscle AChR clustering; positive regulation of skeletal muscle nicotinic acetylcholine receptor clustering; up regulation of skeletal muscle acetylcholine-gated channel clustering; up regulation of skeletal muscle AChR clustering; up regulation of skeletal muscle nicotinic acetylcholine receptor clustering; up-regulation of skeletal muscle acetylcholine-gated channel clustering
Parent terms: is a positive regulation of receptor clustering; is a regulation of skeletal muscle acetylcholine-gated channel clustering
Regulates: positively regulates skeletal muscle acetylcholine-gated channel clustering
